Gene list: Regulation of Cellular Senescence (GO:2000772)
Species: Homo sapiens
Database: Enrichr library GO Biological Process 2026
Set type: genes annotated to a Gene Ontology biological process
Resource: http://www.geneontology.org/

Genes (36):
ABI3, AKT3, ARG2, B2M, BMAL1, CDK6, CGAS, EEF1E1, FBXO5, FZR1, HLA-G, HMGA2, ING2, KIR2DL4, MIF, MORC3, NEK4, NEK6, NUAK1, PNPT1, PTEN, RBL1, RSL1D1, SIRT1, SIRT6,
TBX2, TERF2, TERT, TP53, TP63, TWIST1, VASH1, WNT1, YBX1, YPEL3, ZKSCAN3
